# Unfavorable prognostic genes in Ovary Serous Cystadenocarcinoma (TCGA)

Organism: Homo sapiens
Source: Human Protein Atlas

Genes (221):
- HGF (hepatocyte growth factor): (potential, p 2.04e-4)
- CCDC80: (potential, p 9.11e-4)
- IGSF21: (potential, p 2.61e-4)
- ANKRD33B: (potential, p 6.95e-4)
- TMEM67 (transmembrane protein 67): (validated, p 6.06e-6)
- GGCX: (potential, p 6.41e-5)
- TMEM242: (potential, p 6.43e-4)
- RASAL1: (potential, p 9.30e-4)
- SLC41A3: (potential, p 8.21e-5)
- RALGAPB: (potential, p 7.36e-4)
- MAP4K5: (potential, p 6.38e-4)
- DNAJC7: (potential, p 6.37e-4)
- ARHGAP23: (potential, p 6.70e-5)
- KATNAL1 (katanin catalytic subunit A1 like 1): (potential, p 4.50e-4)
- GRIN2D: (potential, p 8.74e-5)
- MUL1: (potential, p 7.86e-4)
- TMOD2: (potential, p 8.34e-4)
- PI3: (potential, p 1.89e-5)
- CACNB1: (potential, p 8.20e-5)
- FOSL2: (potential, p 5.64e-4)
- TCF15: (potential, p 2.67e-4)
- SH3PXD2A (SH3 and PX domains 2A): (potential, p 2.13e-4)
- PDP1 (pyruvate dehydrogenase phosphatase catalytic subunit 1): (validated, p 1.11e-5)
- JUNB: (potential, p 9.48e-5)
- COL8A2: (validated, p 1.50e-4)
- FXYD5 (FXYD domain containing ion transport regulator 5): (potential, p 3.21e-4)
- ZCCHC24: (validated, p 3.11e-4)
- CKAP2: (potential, p 2.02e-4)
- PIM3: (potential, p 5.70e-4)
- OTUD6B: (potential, p 2.10e-5)
- APBB2: (validated, p 4.46e-4)
- HSPA1A: (potential, p 3.20e-5)
- CERCAM: (validated, p 6.94e-4)
- TPM4: (potential, p 3.60e-4)
- PXDN: (potential, p 6.19e-4)
- PPL: (potential, p 5.28e-4)
- BICC1: (potential, p 5.86e-4)
- SLC9A9: (potential, p 8.49e-5)
- PPP1R3B: (validated, p 1.50e-5)
- FMO2: (validated, p 2.94e-4)
- ASB1 (ankyrin repeat and SOCS box containing 1): (potential, p 5.18e-4)
- KCNS1: (potential, p 3.45e-4)
- JADE2: (potential, p 5.61e-4)
- HDAC10: (potential, p 1.37e-4)
- WNT9A (Wnt family member 9A): (potential, p 1.80e-4)
- CAPN12: (potential, p 7.47e-4)
- AQP1: (potential, p 2.53e-4)
- SMAD1: (potential, p 7.25e-5)
- SPOCK2: (potential, p 3.24e-4)
- ELK3: (potential, p 1.95e-5)
- TMED7-TICAM2: (potential, p 7.80e-4)
- RIPK4: (potential, p 3.12e-5)
- DMXL1: (potential, p 7.00e-4)
- FAM180A: (potential, p 2.15e-4)
- SCRN1: (potential, p 4.37e-4)
- ZNF780B: (potential, p 2.42e-6)
- SPSB1: (potential, p 4.68e-4)
- H3C3: (potential, p 2.30e-4)
- AKAP12: (potential, p 9.92e-4)
- HMCN2: (potential, p 3.60e-5)
- PGM2: (potential, p 5.65e-4)
- WWP1: (potential, p 3.08e-5)
- HHIPL1: (potential, p 8.86e-4)
- MTX3: (potential, p 3.08e-4)
- CNNM4: (potential, p 4.80e-4)
- AFDN: (potential, p 1.79e-4)
- AGAP1: (potential, p 5.04e-4)
- KLF16: (potential, p 3.32e-4)
- PARD3: (potential, p 1.22e-4)
- SLPI: (validated, p 1.99e-4)
- RHPN2: (potential, p 9.88e-4)
- KCNT1: (potential, p 1.39e-4)
- FOXO1: (validated, p 5.38e-5)
- VTA1 (vesicle trafficking 1): (potential, p 2.24e-4)
- LPIN3: (potential, p 7.22e-5)
- DOK1 (docking protein 1): (potential, p 2.35e-4)
- ITPKC: (potential, p 9.68e-4)
- JMY: (potential, p 5.56e-4)
- ANXA4: (potential, p 3.47e-4)
- FAM20C: (potential, p 3.19e-4)
- NBPF14: (potential, p 1.79e-4)
- HDAC4: (potential, p 1.54e-4)
- RAB7B: (potential, p 4.75e-4)
- TYW1: (potential, p 1.84e-4)
- SRGAP1: (potential, p 3.98e-5)
- CMAS: (potential, p 6.68e-4)
- STAT5A: (potential, p 1.69e-4)
- RABGEF1: (potential, p 1.25e-4)
- PLXNA1: (potential, p 6.12e-4)
- KIAA1755: (potential, p 2.28e-4)
- TGFBI: (potential, p 4.81e-5)
- KCNAB2: (potential, p 3.35e-4)
- MFAP4: (potential, p 2.68e-4)
- DEXI: (potential, p 8.63e-4)
- ARRDC2: (potential, p 2.44e-4)
- STAC2 (SH3 and cysteine rich domain 2): (potential, p 3.93e-4)
- TMEM181: (potential, p 2.05e-4)
- AAK1: (potential, p 1.45e-4)
- ALDH1A2: (potential, p 8.11e-4)
- KRT4: (potential, p 4.38e-4)
- KCNK15: (potential, p 9.35e-4)
- MAP1A: (potential, p 3.46e-4)
- WASF2: (potential, p 5.14e-5)
- FN1: (potential, p 3.40e-4)
- ERBB2: (potential, p 6.98e-4)
- ZBTB4 (zinc finger and BTB domain containing 4): (potential, p 6.32e-4)
- DHX37 (DEAH-box helicase 37): (potential, p 5.22e-4)
- HIF1AN: (validated, p 2.75e-4)
- TSHZ3: (potential, p 5.27e-4)
- BNC1: (potential, p 4.10e-4)
- VIRMA: (potential, p 2.67e-5)
- IL34: (potential, p 5.61e-4)
- NDRG3 (NDRG family member 3): (potential, p 8.60e-6)
- SLC38A5: (potential, p 3.36e-4)
- STRAP (serine/threonine kinase receptor associated protein): (potential, p 1.07e-4)
- AGO1 (argonaute RISC component 1): (potential, p 3.22e-4)
- KRT7: (potential, p 3.20e-4)
- IMPA1: (potential, p 2.68e-4)
- MTCL2 (microtubule crosslinking factor 2): (potential, p 1.85e-4)
- PC: (potential, p 5.97e-4)
- EML2: (potential, p 9.02e-4)
- KIF26B: (validated, p 6.64e-4)
- NUMBL: (potential, p 1.69e-4)
- PDE4A: (potential, p 8.66e-4)
- FCGBP: (potential, p 5.05e-5)
- CDH22: (potential, p 4.74e-4)
- TGFB1I1: (potential, p 4.86e-4)
- VPS13B: (potential, p 5.86e-4)
- SHPRH: (potential, p 6.19e-4)
- SLC25A30: (potential, p 1.24e-4)
- STAC: (potential, p 1.10e-4)
- MED1: (potential, p 1.24e-4)
- YKT6: (potential, p 7.53e-4)
- LMTK2 (lemur tail kinase 2): (potential, p 6.67e-4)
- BTRC: (validated, p 4.78e-4)
- PLD2: (potential, p 1.07e-4)
- FIBIN (fin bud initiation factor homolog): (potential, p 8.10e-4)
- TBC1D2B: (potential, p 7.83e-4)
- RPL7A: (potential, p 1.98e-5)
- HTR2B: (potential, p 7.27e-4)
- THBS2: (validated, p 1.93e-4)
- TSC22D1: (potential, p 3.48e-4)
- MMP17: (potential, p 2.47e-4)
- TIMP3: (validated, p 4.50e-5)
- GRAMD4: (potential, p 5.76e-4)
- KCND1: (potential, p 2.88e-4)
- PDE2A: (potential, p 4.89e-4)
- RPS6KA2: (potential, p 1.75e-4)
- AUH: (potential, p 5.04e-4)
- ZBTB16: (potential, p 6.54e-4)
- ZFP36L1 (ZFP36 like 1 zinc finger CCCH-type): (potential, p 1.75e-4)
- PIEZO1: (potential, p 5.99e-5)
- RB1: (potential, p 9.67e-4)
- SPNS2: (potential, p 4.65e-4)
- SLC2A9: (potential, p 4.29e-4)
- GAS1: (potential, p 1.93e-4)
- RGCC: (potential, p 4.69e-4)
- EGR1: (potential, p 9.26e-4)
- KCNJ15: (potential, p 5.68e-4)
- AGFG1: (potential, p 4.48e-4)
- USP43: (potential, p 6.97e-4)
- SYNJ2 (synaptojanin 2): (potential, p 9.00e-4)
- ENTPD1: (potential, p 2.98e-4)
- RPL12: (potential, p 1.57e-4)
- FBXL20: (potential, p 1.12e-4)
- LMTK3: (potential, p 4.62e-4)
- SASH1: (potential, p 8.07e-5)
- FOXO3: (potential, p 1.70e-4)
- PNMA8B: (potential, p 8.12e-6)
- MYC: (potential, p 5.58e-4)
- CCNH: (potential, p 8.18e-4)
- C5AR1 (complement C5a receptor 1): (potential, p 3.62e-4)
- LRFN1: (potential, p 1.05e-4)
- RSPO4 (R-spondin 4): (potential, p 2.70e-4)
- DHRS9: (potential, p 9.63e-4)
- INTS8: (potential, p 1.40e-5)
- IER3: (potential, p 7.23e-4)
- TENT5B: (potential, p 7.51e-4)
- CAB39L: (potential, p 2.75e-4)
- OSR2: (potential, p 4.91e-4)
- CBLL1: (potential, p 3.95e-4)
- SORCS2: (potential, p 3.57e-4)
- EMP1: (potential, p 2.13e-5)
- CILP2: (potential, p 1.97e-5)
- GAL3ST4: (potential, p 8.13e-4)
- SNX30: (potential, p 7.45e-4)
- KLHL14: (potential, p 8.84e-4)
- SFXN3: (potential, p 6.22e-4)
- VPS13D: (potential, p 4.99e-4)
- CLDN4 (claudin 4): (potential, p 2.30e-4)
- NPIPB2: (potential, p 6.26e-4)
- RAB11FIP5: (validated, p 3.00e-4)
- TBC1D12 (TBC1 domain family member 12): (potential, p 9.23e-4)
- CLEC5A: (potential, p 2.59e-4)
- PPTC7: (potential, p 8.58e-4)
- ATP1A3: (potential, p 3.72e-5)
- TIPE3: (potential, p 8.83e-4)
- CH25H (cholesterol 25-hydroxylase): (potential, p 7.31e-4)
- ARHGEF17: (potential, p 2.06e-4)
- VWA8: (potential, p 3.58e-4)
- MMP14: (potential, p 7.12e-4)
- LATS1: (potential, p 6.77e-4)
- MRC2: (potential, p 8.76e-4)
- RCBTB1: (potential, p 8.88e-4)
- LYNX1 (Ly6/neurotoxin 1): (potential, p 1.54e-4)
- ATG7: (potential, p 2.14e-4)
- TNC: (potential, p 2.48e-4)
- CDK19: (potential, p 1.55e-4)
- C3AR1: (potential, p 4.15e-4)
- EXOC6B: (potential, p 6.87e-4)
- WTAP: (potential, p 3.45e-5)
- SSC5D: (potential, p 8.08e-4)
- SH3RF3 (SH3 domain containing ring finger 3): (validated, p 2.41e-4)
- STEAP3: (potential, p 5.51e-4)
- MATK: (potential, p 5.75e-4)
- SPIDR: (potential, p 2.53e-4)
- SNAP25: (potential, p 3.07e-4)
- CST4: (potential, p 1.08e-5)
- NMT1: (potential, p 5.84e-4)
- URI1: (potential, p 1.29e-4)
- PHF20: (potential, p 2.60e-4)
